GOLGA4 (Homo sapiens): relations recorded in MSigDB transcription factor motif sets

GOLGA4 has its expression controlled by ESRRA; HIF1A; HNF4A; JUN; MEIS1; NR2F2; NRF1; PITX2; PPARA; PPARG; TCF3.